Structure: antennal mechanosensory and motor center
Species: Drosophila melanogaster
Database: Alliance of Genome Resources curated wild-type expression
Description: Adult neuropil domain that receives the axonal projections of the Johnston organ neurons (JONs) (Ito et al., 2014). It is part of the saddle, which is found in a relatively dorsal part of the subesophageal zone (Ito et al., 2014). It develops from the anteriormost (tritocerebral) part of the larval central sensory column, which greatly increases in size as JON axons enter it via the antennal nerve during metamorphosis (Kendroud et al., 2018). Afferents of the JONs also invade the mandibular and maxillary neuromeres (Kendroud et al., 2018).
Identifier: FBbt:00003982
Synonyms: AMC; AMMC; antennal mechanosensory region; antenno-mechanosensory center
Parent terms: is a adult sensory region of subesophageal zone; part of saddle; part of adult central sensory compartment of subesophageal zone
Child terms with annotated genes: antennal mechanosensory and motor center zone B (1); antennal mechanosensory and motor center zone C (1); antennal mechanosensory and motor center zone E (1)

Genes expressed here (19):
- Ir94e (Ionotropic receptor 94e): (adult stage, in situ reporter)
- Gfrl (Glial cell line-derived neurotrophic family receptor-like): (adult stage, in situ reporter)
- Ih (I[[h]] channel): (adult stage, in situ reporter) PMID:22314484
- Ir68a (Ionotropic receptor 68a): (adult stage, in situ reporter)
- Octbeta3R (Octopamine beta3 receptor): (adult stage, in situ reporter) PMID:25743690
- nAChRalpha6 (nicotinic Acetylcholine Receptor alpha6): (adult stage, immunohistochemistry) PMID:26758847
- Ir93a (Ionotropic receptor 93a): (adult stage, in situ reporter)
- for (foraging): (adult stage, immunohistochemistry) PMID:17701979
- esg (escargot): (adult stage, in situ reporter) PMID:17299758
- Dop1R1 (Dopamine 1-like receptor 1): (adult stage, in situ reporter); (adult stage, in situ reporter) PMID:27760793
- Dh44 (Diuretic hormone 44): (adult stage, in situ reporter)
- Gr68a (Gustatory receptor 68a): (adult stage, in situ reporter) PMID:26083710; (adult stage, in situ reporter) PMID:18802468
- yuri (yuri gagarin): (adult stage, in situ reporter) PMID:17299758; (adult stage, in situ reporter) PMID:16594976
- DopEcR (Dopamine/Ecdysteroid receptor): (adult stage, in situ reporter) PMID:24130506
- pros (prospero): (third instar larval stage, immunohistochemistry) PMID:20085633
- nAChRalpha7 (nicotinic Acetylcholine Receptor alpha7): (adult stage, immunohistochemistry) PMID:26758847
- Eaat2 (Excitatory amino acid transporter 2): (adult stage, in situ reporter) PMID:21484805
- Ktl (Kctd12-like): (adult stage, in situ reporter) PMID:24830553
- beat-Vc (beaten path Vc): (adult stage, in situ reporter)

Further genes annotated to more specific terms (2):
- ph-p (polyhomeotic proximal)
- Ugt36D1 (UDP-glycosyltransferase family 36 member D1)
